# GGACK

Organism: Homo sapiens
Source: Probes & Drugs

Targets (6):
- F9 (coagulation factor IX): inhibitor; covalent
- PLAUR (plasminogen activator, urokinase receptor): cellular pActivity 8.54
- PLG (plasminogen): inhibitor; covalent
- TPSAB1 (tryptase alpha/beta 1): inhibitor; covalent
- PLAU (plasminogen activator, urokinase): cellular pActivity 8.54
- F2 (coagulation factor II, thrombin): inhibitor; covalent
